citrate transmembrane transporter activity
Pseudomonas aeruginosa PAO1, Gene Ontology annotations

Enables the transfer of citrate, 2-hydroxy-1,2,3-propanetricarboxylate, from one side of a membrane to the other.

Identifier: GO:0015137
Parent terms: is a tricarboxylic acid transmembrane transporter activity
Aspect: molecular function
Evidence codes: IEA electronic annotation

Genes annotated directly (1):
- PA5468 (citrate transporter): enables, IEA
